# ZNF326 (zinc finger protein 326)

Organism: Homo sapiens
Source: ChEA3 tissue library, muscle
Content: genes co-expressed with the factor in samples of this tissue

Co-expressed genes (300):
PAXIP1, BBIP1, GTF2H2, SREK1, PRR3, QTRT2, ALG13, PTPN2, MRE11, MYSM1, ZMYM6, ZNF207, U2SURP, MAP3K13, SRSF10, PARP11, KIN, TRNT1, KRABD5, FLVCR1, TYW5, PRPF38A, SON, RSF1, FAM133B,
THOC1, ADAT2, DMTF1, CEP95, DCAF16, CEP135, RBM25, ZC3H14, PRP4K, ANKRD36B, DDX52, SYNRG, TERF1, RPS6KA6, DDX18, USP49, CENPC, TMEM68, NVL, EP400P1, CEP78, PRRC2C, PPHLN1, SCAF11, CCDC66,
PPIG, CCNC, ATAD5, NKTR, ZNF708, FBXO22, ZNG1C, LLPH, SMC5, CCL28, DGKE, RBM39, ZNF430, NCBP3, PAPOLA, CCDC14, ZNG1A, ZNG1F, ZNF226, ZFP82, RRN3P1, NUP42, RPL32P3, ZNF621, RSBN1L,
GCC2, TRAPPC2, SRRM1, CPSF6, CNOT2, PLEKHA3, NIPBL, CRLF3, ZNG1E, ZNF660, MRPL42, ZNF559, ZNF107, CCNT2, DHX36, CEP295, CCP110, MED28, SNRPD1, S100PBP, FRA10AC1, IFT88, CEP57L1, ARID4B, CCDC82,
ZNF585A, SREK1IP1, TCERG1, NPAT, SRSF11, ZNF195, SH3YL1, LINS1, CNTRL, NOL8, ABI2, PNISR, FAM151B, CLEC2D, DDX46, FAM161A, ZNF529, ZNF789, KIF3A, THOC2, TEX10, RUFY2, SHPRH, GOSR1, USP8,
CEP126, TMEM67, CSPP1, AKAP5, SFXN2, KATNBL1, ZNF136, RBM28, GPATCH11, RBM26, DDX55, ZNF431, IFT81, PHIP, CCDC186, ALDH7A1, GNL2, TMEM170A, MITD1, CEP290, CRYZL1, ARID4A, POFUT3, MTBP, MCOLN3,
PDS5B, CFL1P1, METTL6, ZNF587, TRDMT1, PSTK, PAAF1, PFN1P2, TPR, ZNF675, EFCAB11, NFAT5, ANKRD36, ZNF83, PHLPP2, MPLKIP, POC1B, CCDC171, BDP1, ZNF714, BPTF, NSRP1, LUC7L, KMT2E, OFD1,
MED17, SPICE1, SLC25A53, SCLT1, PAPOLG, NEK1, TVP23C, ALG10B, CCDC144BP, OCLN, ZNF791, WRN, CEP162, ZNF141, CDC73, CFAP68, CSTPP1, MPHOSPH8, TMEM209, LHFPL5, ZNF814, CDK12, DDX10, GPALPP1, ZNF200,
ZNF121, MMS22L, GK5, PMS1, ZC3H13, ALG11, INIP, FER, TAMM41, PAXBP1, C3orf62, GEN1, DNAJC2, DLEU1, TMEM168, SFPQ, CC2D2A, RP11-382A20.3, MAPK1IP1L, PIAS1, ZNF43, BCLAF1, GATAD1, LSM8, ZNF486,
HAUS3, TMEM161B, TMEM138, NSD3, BAZ2B, LIN52, FIRRM, ATAD2B, AHI1, ZNF626, SANBR, ZNF655, MON2, CTD-2026D20.3, EIF4E, SPATA6, KIAA0825, E2F5, USP45, PPIL4, CTDSPL2, RAB2B, SLC35A3, QSER1, KMT2A,
DYNC2LI1, ZNF677, UMPS, MAK, ZNF37A, MCM9, RPGRIP1L, HYCC2, SMIM7, DNAL1, HACE1, AGO3, CLHC1, SYT15, ZMAT1, NUP107, CFAP44, CCDC150, DRC9, ZBTB8A, FBXL2, C2CD5, ALG14, RABGAP1L, ZKSCAN8,
TRMT11, ZNF674, ARL10, MYO6, ZNF8, HSD17B7, TMED8, WDR73, CCDC90B, MIER1, ZFP14, PPM1D, SHTN1, ZNF649, AEBP2, ZNF483, SSBP2, MDM4, EYA3, ZNF738, MACC1, ZFYVE16, CHORDC1, USP37, PHACTR4
